SUZ12-20075857-MESC-MOUSE (part 1 of 2)
Mus musculus (genes given as human orthologs), Harmonizome dataset ChEA Transcription Factor Binding Site Profiles

Study: PMID:20075857
Set type: transcription factor binding site profile
Association: gene-transcription factor binding site profile associations from low-throughput or high-throughput transcription factor functional studies
Measurement: association by data aggregation

Genes (4164):
LIN7B STK17B GSN MYL7 PCDHA11 PTGER4 RAC3 POM121L2 PLEKHH2 CLDN1 DUOXA2 SLC5A5 SEPTIN10 GDF1 KRT83 PAQR5 PLAU HSPA1A GFOD1 SEMA3D RAP2B AKAP5 LBX1 MACROH2A2 CRACR2B
DLK1 KCNQ1 IGF1R PTPRU CA11 LHFPL6 RUNX1 GJD3 CLCN4 CACNB2 ARHGAP26 NANOS1 DPYSL2 HS3ST3B1 NRIP1 RGS17 VIPR1 ATP7B RIOX1 PSMB8 CHRDL1 OTOF PLEKHO1 HSF4 BHLHE41
PDE8A SNX22 EGR3 LRRC75B SYNDIG1 SKOR1 AMDHD1 KCNK4 STOX1 OLFM2 CKAP4 ABCA2 RCSD1 PIP5K1B ADCY8 GPR12 GPC4 CDC14B NES FOXE3 SESTD1 TYSND1 FRMD4B VSTM2L CPD
TOMM20 PITX1 WNT11 NECAB2 NTN3 CFTR HAND2 TLL2 GRAMD2B OSR2 FOXI3 SUSD5 ARID3C MORC4 NOTUM ILDR2 PLSCR4 IRS4 EIF5 CALB1 TEKT2 CALB2 PRR15 GNA14 RPS6KL1
CARD10 PHLPP2 CDC42EP1 DOCK4 LEPR CCDC93 MGAT3 POP5 TMEM132E TSPAN2 ANKRD9 FHL2 IL36R PIK3C2B RIMKLB GRIK2 PLAAT3 PLK2 PPP4R4 TEAD4 MCAM ZDBF2 S1PR1 KHDRBS1 TRIM7
FZD9 KCND3 MYORG AGAP2 B3GAT1 SLC43A3 PDGFC NAGA PDE3A ZDHHC14 PAPOLB C11orf16 PLCB1 DNAI1 HAND1 PFN4 KIAA1549 SLITRK3 SLC13A5 TIMP2 PTPRM PAIP1 SLC5A1 FBP1 ITGB8
DHH PLXNA2 ZNF276 BTBD17 RASEF HSPA12B PCDHGA3 ASPHD2 RAB6B IKZF4 FAHD1 COMMD3 SLC7A10 TRAF5 JAM3 DUSP10 EIF4G3 EHD2 DCXR KCNS3 GSTK1 P3H2 DPF3 NAGS ID4
MYCBPAP INF2 REX1BD TNFAIP2 SNTG1 UACA CAMK2N2 IRX3 TCAP MTNR1B SYDE2 CLMB TCF12 ANKRD33B ITPRIPL2 GFPT1 NOL3 HECW2 TOX RAB31 SOCS7 DUOX1 MN1 INSRR CNTN1
CHDH MBNL3 RORB SCCPDH P2RY1 FCGR2A KCNB1 EDARADD ETV2 COL4A2 PCDHA2 FOXJ1 CYP27B1 FEZF2 TUBB4A ZC3H12C CFAP276 ATP2B2 INPP1 GALNT16 CAV1 STBD1 LIMCH1 CNN2 TMEM200A
BRINP3 WDR54 ACVR1C SEC24B SLC6A5 DDAH1 SLC26A2 NRGN LMX1A MAGEL2 MICALL2 MAN1C1 TMEM185B TTC9B PDGFB MMP17 ALPG LRRC1 GDPD1 ABCA3 SERF1A STK10 TM6SF1 TEX12 CWH43
NALF2 SLC7A1 SMARCD3 HEY2 PCDHA9 HS6ST2 PHLPP1 CPNE8 CXCL16 HHIPL1 DOCK3 KCNG3 APBA1 RAB12 PLAAT1 PHLDA3 NFIA ABCB4 MTCL3 GADD45G CRYBA2 BAHD1 FAM228B RNF144A MBNL1
NXPH3 CACNG4 SLC18A2 TTC14 GNAO1 NEXN SOX13 CIZ1 RAB32 PPP2R2C PDE4DIP DBN1 LHB SATB1 CCR9 GLIS1 POGK PGAP1 GLP1R ANKS6 SEMA4C EPHA7 CASP8 PLPPR4 CRPPA
NPR3 NRXN1 PANK1 HECW1 ZBTB7C RALYL CRMP1 LMX1B ID3 OTX2-AS1 FGF5 SAMD4A IFIH1 PCNX1 FOXO6 WT1 DDX25 KCNE5 RAMP2 CNTN5 HLA-DQB1 PRLHR MANBA STRIP2 SMOC1
RAB40B ZKSCAN2 STPG4 CDC50B PPP1R16B SLC8A3 ABAT ARX FRAS1 ZBTB42 LRRC4C CTSH KCNA5 HS3ST3A1 ANO8 SHANK3 MOGAT1 WNT4 MEGF9 TRIM65 LRRK1 ITGA2 ZNF831 ESX1 BCAN
FGF18 SLITRK5 TUBA8 NCOA1 ALDH1A2 LZTS3 LRRC38 HOMER2 DLX1 GAD2 ID2 FNDC5 EXOC3L4 MATCAP1 DNAJA4 BOC L1CAM STAT5B PRRT1 BACH2 XPA PROM1 ONECUT2 PPM1N FXYD5
SOSTDC1 DUSP8 ASTN2 PMEPA1 BARHL1 LRRC7 C15orf61 BCORL1 MTUS2 WNT7A CYP46A1 PTPRG ATOH7 DLL4 CACNA1E AIF1L TRIM14 TMEM54 ELFN2 SMDT1 ATP2B3 LRP8 SLC6A20 LTBP3 FOXRED2
PPFIA3 CARTPT NAGPA TTLL8 HOXA7 GNG11 DLX4 ADAMTS1 TWIST1 RGS8 PAQR4 RLN3 FIBP NEURL3 MAB21L2 HOXA13 LGI3 GPR157 DDX4 SLC6A2 ASTL EPO SLC32A1 ATP2C2 H2AC1
SNRNP70 PRRX2 DHRS3 SHD PNMA8B LTBP1 GFRA2 PCDHB17P ST8SIA6 IRGQ GPR25 APOO WNT3A MICAL2 PREX2 MEX3B MTCL1 SYCP1 HSPB2 PCDHA4 CDH13 BMP8B ALDH1L2 CITED1 MMP28
ITPR2 WIPF1 CCND2 B3GNT1 TFAP2A DSC2 TMEM9B HOXD9 LAMA2 OTP RASL10A CNFN CUEDC1 WLS SSTR2 CDX4 LRP3 SYT13 CUL9 FOXF2 ZCCHC2 CSMD1 ARRB1 IL6R SGPP2
EN1 DAB1 HS3ST2 LRTM2 MEF2A ACTL6B SLC1A1 PRICKLE1 ALOX15B PROM2 GLT8D2 SLC22A15 CRISPLD2 KIF21B RORA SYT17 BCL11A SLC37A4 AHR PRSS50 OCSTAMP BGLAP CA7 RAB15 TRIM15
KCNJ4 KIRREL2 TLCD3B HSPA2 DOK5 LPIN2 ADCY5 MAP7D2 PTHLH KLHDC7B HSDL1 RTKN STAC STEAP1 TTLL11 CYP24A1 RNF39 ALDH5A1 PCDHGC4 TRABD2B CCDC69 TSC22D3 ADCY6 HOXB2 PAQR8
RASAL2 MMD2 PKIB TMTC2 GALNT12 FHOD1 ADAM10 DGAT1 ANKRD44 NPY2R DENND3 GRP ZNF593 PROKR2 SLC25A29 ZNF768 RAMP1 RAB3IP SRMS SLC30A3 SULT4A1 H2AC25 CIDEB FGF16 RTL4
MMP24 CACNG3 LAMA4 VGLL2 TBX18 TMC7 SAPCD2 TDRD1 PIGZ OVOL2 TBC1D16 TSPAN11 HTRA4 TTC39A FGFR1 MAP3K10 TUBB3 GULP1 TFAP2D STAMBPL1 SAMD5 REL UGCG FOXA2 FST
AP1M2 PEX6 FAM174A BSN SOWAHC GUCY1B1 KDM1B ENPP1 CYSRT1 PLAAT5 DOK7 JHY FFAR3 RTBDN CENPV LEFTY1 SLC7A8 FBXL3 TMEM121B SLC4A4 RAB23 ZFP36L2 NR2F6 HDAC7 PCDHGB6
PENK SEPTIN3 TSPAN33 ZMAT3 CEBPB COA8 SSBP2 CYP26B1 SOX30 KCNS1 NLRP6 PARP8 ESYT3 AUTS2 COL14A1 PIEZO2 HES3 LMO2 FOXC2 TMEM102 GPR176 ENO2 RASSF1 CALHM6 ABHD6
SLITRK4 OSR1 SDC3 DUSP5 BRMS1 GABBR2 ZDHHC1 MDFIC SCARA3 METRN BRPF3 N4BP2 NEDD9 SCIN ITPKA COL8A2 FHOD3 PTX3 PRELID3A SEL1L3 IST1 PAK5 TIFA BEND7 NTSR1
HBEGF SLC16A12 EFCAB9 C1orf115 ZHX2 CCDC166 SNCAIP WNT2B RBM38 ANKRD34A COL9A2 P2RX5 ZNF423 GRIK1 PTPN5 IGFBP5 GAL ARNT2 MEI1 GPR50 RET PCARE FAM20A GALNTL6 PTGR3
LHX9 HCRTR1 CDKL1 TMEM114 ADPRS LAMC2 CDK3 KLHDC8A OVOL1 PTF1A KNDC1 LY6H RAPGEF4 DTX4 PVALB BICC1 GRK4 PLAGL1 DNAJC22 CSMD3 HSD11B2 TOMM20L TBX5 ST3GAL3 AK5
RGL3 FRMD3 PLPP4 CALM1 AGO3 DMRT1 SOX21 CATSPERZ NHSL2 DGKI HTR2C CARD19 PCDHA5 NMU DUSP15 MRC2 STXBP5 DRGX ANO5 SCNN1B TGFBR3 SMAD9 GLRB VAMP5 VASH1
SIDT1 GPR149 P4HA1 CDH8 MFHAS1 ADAM11 RP9 CSF1 CD44 KCNA3 BMAL1 PCDHGB3 GGCT IGF1 CLBA1 TEKT4 B3GNT3 PPARGC1B OTUB2 UNC5C LEF1 GPR158 KDELR3 EVA1A GATA5
FBXO39 PCDHGA5 AHRR NPAS1 ZNF358 PRKAR1B PKLR SPRED3 EPB41L1 PRR18 DPP4 THY1 FIMP1 ASTN1 OXTR POM121 PCDHGA9 DBNDD1 CNKSR2 TRIM29 DOP1B CORO6 SIX2 SPATA3 NAB2
MAST1 ZPBP2 TIGD5 ADRA1B HOXC13 MYO1E NKAIN3 ITGA9 RGS19 ICA1L IL11 ADGRV1 RAI2 SLIT2 MARCKS TNFSF9 IRX2 TFAP2E GRIP1 PTGER2 SHISA9 SIX1 NCAM2 PRAG1 PRXL2A
PCDHA3 CIART ZNF319 ICA1 RTL5 FGL2 WNT16 ESAM KCNQ2 MLXIPL SAMD14 PCDHB8 SEPTIN5 FAM78B ACOT1 MEIS1 TNFRSF25 LRRC3B SCARF1 ATOH1 NFKB2 FAM217B HOXC9 SNX7 PAX1
RASGEF1C EIF5A2 SFTPC MOS REM1 TLL1 ASPDH MEGF10 SPTBN4 ACAN DPY19L2 ELN TTC36 GEM SLC4A11 BNC2 SLC27A2 HLF CMTM3 SIAH2 NMNAT2 PRDM16 HTR1B TRH ZDHHC21
MCUB CPE NFIX CFC1 TCHH GPR84 NTM NIBAN1 NR5A1 REPIN1 INSM2 LHX1 PUS3 ESRRB CD34 C6orf141 CBR3 SCNN1G SLCO2A1 MST1 DLGAP3 CCKBR PHF13 CUX1 FGF14
SHTN1 ROR2 GDA UGT8 BMP2 LANCL3 ARHGEF16 DGKG HOXC5 FSTL1 NKX1-2 H2BC1 PCDH7 SKI LTB4R2 FLT3 IL1RAPL2 NAPRT MPV17L BAZ1A CCDC38 KBTBD11 PGAP4 NXNL1 MTARC1
HTRA3 FBXO2 BAIAP2L1 BEND6 COL24A1 GRID2IP CAMK1D FAR2 ISG15 FERMT1 NWD2 NPNT NFE2L3 C3orf70 HIC1 BATF3 SAV1 SOAT1 GLIS3 GLTPD2 NDST2 DSCAML1 MSC ADAP2 TNFAIP8
EPAS1 UGGT2 ROPN1L CHL1 OLIG1 GBF1 RASD1 HFM1 DMRT2 JAKMIP3 TBXT KCNJ2 MAP3K5 SUSD1 RELN COPB1 ISLR2 PON2 HOXD13 SPEN FAM229A CDH2 HOXA2 KPNA1 TPPP3
MBLAC1 PALS2 ZNF804B PCDHB15 GCSH IL13RA1 SNX33 SLC44A5 SAP25 SPRY4 STK39 GLDN LAD1 BDH1 TMEM151B ITGB3 TSHZ3 FAXC PKNOX2 NRBP2 MYT1L GRAMD1B SACK1H ACP7 ZNF536
MYOCD SPOCK3 EPHA3 SHISA6 ASIC2 AMIGO1 DNAAF2 LBX2 CACNA1B SP5 GFAP MAP2K6 GPR83 SPEG RNF152 ADCY1 PCDHB9 HGSNAT ABHD8 HEY1 STUM WRAP73 CELSR2 MMP23B RFXAP
NPTX2 GATA2 RAX CHN2 ATP12A ADARB2 TCF15 GAS2L1 SSX2IP CNTFR ABHD15 LRRC24 FAM20C DMRTA1 PPP3CA CXCL12 EFCC1 DIO3 NTNG2 NENF TSPAN12 IGF2BP2 KHDRBS2 PRR16 PRM1
AKT1 SDK2 CRTC3 MEIS2 STAP2 EML6 EFR3A CYGB DDR1 L3MBTL4 LAMC3 TPM2 PLCL1 KCNV1 SCN4B GHSR NKAIN1 ADCYAP1 AFF2 TUBG2 OLFM1 APBB1IP GPAT3 ALX4 VTN
PCDHB11 TFPI2 GCOM1 TNS1 FAM184B USP2 CABP7 CTNNA2 ZNF483 ADRB1 SFRP1 CAMK2B SGPP1 MGAT4B CRYBG1 XPOT CEBPD ISM1 GOLGA7B MPP2 COLEC12 SGK3 SACK1D AGPAT3 E2F4
DES C9orf72 PIN1P1 TMEM74B BMS1 FOXP4 SGCZ MAPK15 PALM2AKAP2 VAV1 CHD7 TMEM44 TTYH2 ADAMTS7 EBF3 MINAR1 RBP7 DOK6 RXRG SLC12A2 MXD4 BEAN1 CCIN TTBK1 RABL2A
NLGN2 ATP8A1 CACNA1A ITGB4 FAM43B PNMT LIPG SNORD37 PER2 SEMA4F FKRP MRS2 SCN1B DMRT3 TCFL5 KRT72 KCTD16 RCAN2 SLC6A4 HAS2-AS1 TAL1 MAP3K20 BHLHE23 CRABP1 ETS1
FNDC4 NPHS1 NEBL ETNK2 LYST WDR45B EGR1 NHERF1 STX17 PARD3 EEPD1 FOSB WNT2 HMX2 BEND5 RTN4RL2 TTC9 ZSWIM6 ADAD1 CDKN1C TMEM255B MAP6 CCDC185 KCNH8 ARHGAP9
SCAMP1 CLDN3 RBM24 FZD6 TMCC3 MRPL34 TOB2 RUNDC3B KITLG PCDH8 CSPG4 TNFRSF1B HTR7 PAX8 WDR81 RSPO1 FOXL2 EGLN3 SLC16A11 RNF180 COMP ONECUT3 EGR4 ZDHHC22 KLHDC1
SSPOP ARHGAP29 ANO1 GPC1 MECR LHX6 IFNGR2 IRF2 ARL8A NOS1AP NCS1 SCX PRDM8 ELAPOR2 RNF128 CIB2 SCML4 NBL1 RGS20 PCDHB5 TMEM50B ST3GAL4 ADAMTS20 BOK ATG4C
NRL FBN1 DRAXIN ZBTB18 LTK PREX1 STARD10 CDK6 C2CD4A KISS1R BAIAP2 PLK5 KIFC3 GABRA2 OSBPL6 TMTC1 MRPS33 PDGFA B4GALT4 KCNH3 GJB2 IL12RB2 PITX3 FRMPD1 FGFRL1
NEUROD2 TEAD3 PFKFB3 NTN1 CBLN2 ALOXE3 ABTB3 ZNF436 SPEF1 SLC22A4 TLX1 EMILIN3 TIMP3 MISO1 UBTD2 HAGH LRRC26 TRIM17 RAB11FIP5 TBX1 ISL1 GJA3 HMX3 SYNPO ITPKB
SLC25A31 TENT5C BRSK2 FBXL8 SDC1 VWCE CXXC4 FRS3 NGB EFCAB6 ARHGDIG BDNF ADGRB2 IRX6 TPMT NFATC2 DLX5 FLVCR2 AKAP11 C1QTNF4 GPR162 KCNE3 PRKCH LRMDA GYG1
KCNK2 AMPH SLC10A4 FKBP6 CCDC177 SLC7A6 TAP2 GATA3 TMEM91 GCM2 TBX4 GABRD GALNT14 CPM NT5C2 LHX3 FADS3 ELAC1 NOTO BLVRB FBXL7 ELAPOR1 TCP11L1 ADARB1 GRID1
FAM131A PCDHA6 TEC GPR6 HOXA11 RGMA STRN4 MMP14 CHST2 BEND4 PEG10 KCNQ4 COL6A6 GOLGA8A WDR86 KIAA0232 ZSWIM5 PPFIA2 DUOXA1 APOLD1 SOX4 TAPT1 ENTPD2 HOXD11 OXT
VAX2 TBXA2R PRKCB PAM DUSP26 HOXC12 SLC1A4 RASL12 FAT4 XYLB PHF24 SERTM1 DBP EXTL1 IL17RC ACADL MEDAG APOA5 NBEA PTPRJ GRK5 DCDC2 LRRC10B PTPDC1 RASGEF1B
TRAFD1 SLC49A3 DDHD1 TNRC18 ASPNAT FZD1 BRINP1 PAX5 CIMIP2C NKX3-1 HES6 GSDME BMP2K CLIC6 DNER SMPD3 PCDHGA10 DAB2 GUCY1A1 ZNF804A MPP3 S1PR3 GYPC CORIN SCRT1
GREB1 SRD5A2 WFDC3 PDE1B DUSP28 FBXL16 TBX2 ALOX12 TMOD1 GSTM5 GNG10 LOXL1 PLEKHH1 SRSF12 CCSER1 DPP10 ADAMTS3 CD248 CDKN2C HPCAL1 MDGA1 CITED4 EDAR WSCD1 ECEL1
HELT NRXN2 IQSEC2 SYCE1 PPARG INSYN2A SPOCK2 CRTAC1 CA4 EGFLAM PCDHGB4 HSPA4L OTX1 SCRT2 GNAT1 GSTO1 LYN ZNF467 KHDC3L CRYM RERG EVX2 CHST8 KCNG4 FAM171A2
ERCC1 PLEKHA2 PROSER2 FUT7 ZNF365 SSTR1 SHMT2 CILP2 EPHB1 KISS1 SOX9 ENDOD1 GPR150 ERBB4 TDRD6 GAD1 BTN1A1 EPHX4 RHOBTB3 RNF144B CAVIN3 KLHL21 SCUBE1 SOS2 CYP26A1
DRD2 AAAS TIPE3 CLCF1 HSF5 SCNN1A RIMBP3 EEF2K BRD1 OPTN TMEM25 FAM114A1 GPR3 PCDH1 TTPA CNTN2 LRRC10 MSI1 DNMT3B ZEB2 CDS1 IL13 LPGAT1 DMRTA2 MRAS
HOXC6 LRATD2 IHH HRK TBC1D8 CNKSR1 TNP2 NXPH2 NPAS3 ITPRIP NOA1 FZD4 TRPC6 TNIK QSOX1 CACNB4 PTGIR NR2F2 COL16A1 EPOR PDE3B TNFRSF8 VSNL1 CEP126 CABLES1
SOX3 FNDC3A WDCP TMEM229B CLEC11A FSD1L NOS1 EBF1 SHISA3 SLC4A8 LHFPL4 TPPP COL4A4 LKAAEAR1 CPNE5 HYI ST8SIA2 HNF1B FOXD3 BAG6 RHBDL3 NTF4 ARHGAP27 IL1RAP PTGER3
COL7A1 MOCS3 FBXO16 PACSIN1 DEPDC7 RGL1 TTC34 ZNF575 SOBP RSPO4 WHRN LAMB1 NPR2 NPR1 LRFN5 HMGA2 SLC1A2 NRSN1 QPCT PLEKHG3 GNG4 TMEM179 IRF6 EPHX2 AP5B1
RASSF5 HENMT1 NCCRP1 KRT2 THBS1 ZIC1 BCL6B SLC60A2 ABCC8 PCDH9 SMPDL3A LIF EDN1 ABCB1 LYSMD2 CCRL2 PLIN5 ADGRA3 PPP1R9B TACSTD2 VEZF1 NFATC1 CNTLN RAB38 KLHL35
POU3F2 GAS6 ZC3HAV1 PDX1 GLIS2 DOCK10 TSPYL5 CLSTN1 GDF10 MCHR1 PPP1R3G KLHL1 PAX3 GDF7 MAF SEMA5B NRROS PTCHD3 PGR C2CD4D TMEM158 LRRN2 OTOP1 PLXNC1 CELSR3
DYSF SH2B3 SUDS3 MATN4 CTTNBP2 WNT10A ARTN SPACA1 ZMYND10 HHEX CCDC3 KCNJ11 PDE8B DUS2 PPP1R14C IFNLR1 TIRAP EPHX3 MAGI3 CGAS ACHE ZNF800 ST3GAL6 RTN2 NKPD1
SEMA3C MDFI TMEM238 TACO1 ADGRA2 SLC26A4 ZFYVE28 SOX8 SYT10 EPHA8 LHFPL3 LORICRIN TACR3 DMRTB1 HOXB9 ERICH2 UNC80 IGFBP7 TSHZ2 RUNDC1 DPYSL3 SLC47A2 DUSP14 GNAI1 GATM
E2F6 PRMT8 SYNE2 CEBPA RAP2A SP9 EHD3 CSGALNACT1 RAPGEFL1 PANX1 BARHL2 TUSC1 SLC35E4 TGFB1 CXCL1 GATA4 NINL SFMBT2 RUSC2 FAM163A ETV4 PHLDB1 TMEM108 PDE10A EFNA2
RPL28 IRX1 ST6GALNAC5 STXBP1 PXDN CLSTN2 SYT1 SUSD3 IL20RA GCGR IRX4 NUAK1 PCDHB3 TCF21 BHLHE40 GJD4 IGFBP3 AFAP1L2 PAX4 SLC4A7 TRPC3 C1orf94 FOXF1 HDGFL3 HUNK
KIAA0513 OCEL1 CCNA1 BDP1 AIRN IL27RA APOM FOXD1 CNIH3 RGS2 JAZF1 MECOM ASPHD1 NACC2 LRRK2 PTH1R MTHFD2L MYOZ3 BIK WNT8A SUN2 CACNA2D3 MAPK12 CLDN7 HPSE
CADM1 ZNF248 VSX1 SLC26A5 KLK10 CNIH2 IFT172 GABRA4 GRIN2A MICALL1 FLVCR1 CNGA1 CALCR PCLO KCNK15 TTC22 RTL3 METTL24 PITPNM3 VAV3 SIX6 ESRP1 LGR5 TRIM47 FBLN5
NUDT16 STMN3 MTO1 DAGLB PCDHA10 NSMAF RCOR3 PGCKA1 LRRTM1 ZFYVE21 CLVS2 VCAN ACVRL1 ZDHHC23 RNF130 NOS2 SYDE1 AQP11 GALNT10 ACOT6 SLC24A2 NAV1 ZAR1 DKK1 DLGAP4
TES EML5 TRIB1 PERP PEAR1 ADGRA1 SNX8 FOXI2 C19orf25 KIF19 SLC9A7 GIMAP1 LOXL3 MESP1 MSX1 FGFR2 ATP8B1 KCNJ8 MESP2 ZNF354B SFI1 ARHGEF19 STC2 BAIAP3 CLMP
ARHGEF28 CADPS SYNC ADAMTS16 NEGR1 CHRD NTRK3 GREM1 HAPLN4 CHRM3 DLX2 APP KIF26A SESN3 MIAT SERPINH1 SLC13A3 KCTD8 JMJD1C VAX1 KCNQ3 ZNF703 SESN1 SHC4 RARB
TRPC5 LOX ZNF503 HTRA1 SWSAP1 DAAM2 CNN1 GPR26 KSR1 LHX5 DSP SOCS1 FRAT1 PAK6 TAFA3 JPH4 LBH TNFSF11 POMGNT2 DDHD2 ALOX5 SLC38A3 CHST1 ZNF608 FMNL2
NANOS2 BSPRY ANKRD13B TMEM63A LRP1B NKX3-2 ADD3 MARK1 OLIG3 ITGA11 EN2 DNAAF1 PRM2 FIBCD1 OBSL1 SPRTN TMEM132C NSD2 PRR5L TF ZNF580 VANGL1 CNR1 HTR1F UBE2Q2
ZBTB39 ARHGEF37 MPZL2 PRTN3 EPHB2 EXOC3L1 KANK4 NRK IGF2R DBX2 PRDM13 CDKN2A UPB1 ASCL4 ZNF786 PACSIN3 FBXO32 CD24 SPTB TOP2B SLC24A4 MACF1 FURIN FKBP1B KCNJ10
NAT14 CUL7 GRAMD4 CA12 CTIF FOXQ1 GPRIN3 PCDHB18P ACTRT3 SGCB PLVAP CD109 PODN ELOVL7 CYBRD1 KCTD1 CDK14 VWC2 SH3RF1 RAB3B ONECUT1 ARHGEF15 TLCD4 IGF2-AS SRF
ADAMTS19 SORBS3 INSYN1 GP5 FOXD4 GRM7 JAK2 HOXB5 FGF21 KLHL40 NDRG3 STAT5A NHS PPP1R27 DYNC1I1 ITGAM DOC2B PCDHB2 SCMH1 SERINC5 DNAH11 TSHZ1 MAP3K9 PCDH17 TSPOAP1
PHPT1 SQOR RPRML NPBWR1 PCED1B SIM1 SMYD2 SHISAL1 RFX6 AP3M2 PTGIS COL23A1 PKP1 CHGB FGF8 HOXA11-AS KCND2 STX3 RUSC1 PKDCC PHOSPHO1 ENDOG PTH2R ZNF697 MYO16
ZMYND15 RGS7BP TNFRSF11A LOXHD1 BRME1 DPYSL5 EBF4 OR10C1 SLC7A2 KAZALD1 CASZ1 AMN GABRA5 LAMA3 NELL2 CLDN5 B3GALT5 ZNF629 CHD5 PHOX2A TGFA GALR1 WIZ SPTSSB PODXL2
DPYSL4 PDGFRA LYZL4 NACAD NR2E1 COCH LRRFIP1 FBXO46 CADM3 CTU1 ACSL6 INKA2 SP8 COL27A1 SGIP1 UTS2R PTBP3 RHPN1 ICMT FRZB EDIL3 IZUMO1 DCAF12L1 HS6ST3 TP53I13
CYP7B1 ARSI CNNM2 MSRB3 ERN1 NAAA SHOX2 LRP2 ECPAS RBM33 FOXB1 SORCS3 PCOLCE2 PLEKHG6 KLHL14 PRSS12 MC3R CTDSPL MCIDAS VOPP1 ALOX15 DOK1 TRIB2 KCNK1 BCAR3
SLC38A11 NPM3 PRKCQ PLPPR1 GALNT7 NDN AQP5 SMARCA2 HHIP ARHGEF26 LCLAT1 TMEM45B AJAP1 GPR85 FRRS1L NALCN BRF1 APLN HAS1 KCNMA1 OSBPL5 DUSP7 TADA1 BCL2 ALK
IRS2 TRPC1 CAV2 SEMA7A NCALD SKOR2 ZBTB16 SERPINE2 PBX3 PPP1R1B VCPKMT RTN1 CCDC122 CLASP2 FOXO1 SOCS5 LSAMP TMOD2 LRAT LYL1 ST3GAL1 SLC16A2 SMOX N4BP2L1 ACE
